lymphatic endothelial cell fate commitment (GO:0060838)
Mus musculus, miEAA, GO Annotations indirect mature

microRNAs (10):
- mmu-miR-3086-3p
- mmu-miR-343
- mmu-miR-302a-3p
- mmu-miR-124-3p
- mmu-miR-297a-5p
- mmu-miR-1952
- mmu-miR-181a-5p
- mmu-miR-15a-5p
- mmu-miR-3473c
- mmu-miR-698-3p
